Organism: Homo sapiens
Source: Human Phenotype Ontology gene annotations

Genes with this phenotype in their diseases (1):
- POR (cytochrome p450 oxidoreductase): Congenital adrenal hyperplasia due to cytochrome P450 oxidoreductase deficiency (ORPHA:95699, frequent)

Further genes annotated to more specific terms (185):
AGPAT2, AKT1, AKT2, ALG9, ALMS1, ANTXR2, AR, ARL6, ATM, BAZ1B, BBIP1, BBS1, BBS10, BBS12, BBS2, BBS4, BBS5, BBS7, BBS9, BMP15, BNC1, BSCL2, BUD23, C14orf39, CBX2,
CDC20, CEP19, CEP290, CFAP418, CHD7, CHEK1, CIDEC, CLIP2, CLPP, CORIN, CPLX1, CTBP1, CYB5A, CYP11B1, CYP17A1, CYP19A1, DAP3, DCAF17, DHH, DHX37, DMRT1, DNAJC30, DUSP6, EIF4H, ELN,
EMX2, ERAL1, ESR1, F7, FBXO43, FGF17, FGF8, FGFR1, FIGLA, FKBP6, FLT1, FOXL2, FSHR, GATA4, GNAS, GNRH1, GNRHR, GTF2I, GTF2IRD1, GTF2IRD2, HARS2, HFM1, HNF1A, HROB, HS6ST1,
IFT172, IFT27, IFT74, INSR, KISS1, KISS1R, KPNA7, LARS2, LEP, LEPR, LETM1, LHB, LIMK1, LIPE, LMNA, LMNB2, LZTFL1, MAP3K1, MCM8, METTL27, MID1, MKKS, MKS1, MMP14, MMP2,
MOS, MRPS22, MSH3, MSH4, MSX1, MT-CYB, NCF1, NDNF, NELFA, NHLH2, NLRP2, NLRP5, NLRP7, NOBOX, NPHP1, NR0B1, NR5A1, NSD2, NSMF, NTHL1, NUP107, OFD1, PADI6, PANX1, PATL2,
PAX6, PDE11A, PHKA2, PHKB, PHKG2, PIGG, PIK3CA, PIK3R1, PLAAT3, PLIN1, PMM2, POLR3H, PPARG, PPP1R12A, PPP2R3C, PRKAR1A, PRLR, PROK2, PROKR2, PSMC3IP, PTEN, PTPN11, RFC2, SCAPER, SCLT1,
SDCCAG8, SETBP1, SETD2, SLC37A4, SOX3, SOX9, SPIDR, SPRY4, SRY, STAG3, STK11, STOX1, STX1A, TAC3, TACR3, TBL2, TBX1, TLE6, TMEM270, TP63, TRIM32, TRPV6, TTC8, TUBB8, VAMP7,
VPS37D, WDPCP, WDR11, WEE2, WT1, WWOX, ZFP36L2, ZFPM2, ZPR1, ZSWIM7

Phenotype: Abnormal ovarian morphology
Identifier: HP:0031065
Parent terms: is a Abnormality of the ovary
Child terms with annotated genes: Ovarian cyst (122); Aplasia/Hypoplasia of the ovary (99); Enlarged ovaries (11)
